increased nuclear movement velocity during mitotic telophase
Schizosaccharomyces pombe, PomBase single-locus phenotype annotations

A cellular process phenotype observed in mitotic interphase in which the microtubule-driven movement of daughter nuclei away from the cell tips after mitotic spindle dissambly occurs at a faster speed than normal during telophase.

Identifier: FYPO:0009107
Synonyms: increased nuclear displacement speed during telophase; increased nuclear displacement velocity during telophase; increased nuclear movement speed during telophase
Parent terms: is a abnormal microtubule-based movement during vegetative growth

Genes whose perturbation gives this phenotype (2):
- mto1 (gamma tubulin complex linker Mto1): mto1-427 (amino_acid_mutation, Not assayed or wild type, microscopy) PMID:37099380
- myp2 (Myo3-like myosin II heavy chain myp2): myp2delta (deletion, microscopy) PMID:37099380
